# Lymph node_CT1_Th17 cell

Organism: Homo sapiens
Source: Harmonizome dataset HuBMAP ASCT+B Annotations
Set type: cell type
Association: gene-cell type associations from curated genetic association studies
Measurement: association by various assays and literature curation

Genes (7):
CCR6, CD8A, IL7R, CD4, CD3D, ID2, KLRB1

Link: http://purl.obolibrary.org/obo/CL_0000899
